microRNA set: TOR4A
Species: Homo sapiens
Database: miEAA, miRTarBase mature

microRNAs (72):
- hsa-let-7b-5p
- hsa-miR-1184
- hsa-miR-1234-3p
- hsa-miR-1253
- hsa-miR-125a-5p
- hsa-miR-128-1-5p
- hsa-miR-128-2-5p
- hsa-miR-1288-3p
- hsa-miR-1343-5p
- hsa-miR-16-5p
- hsa-miR-187-3p
- hsa-miR-1908-5p
- hsa-miR-25-3p
- hsa-miR-26b-5p
- hsa-miR-3135a
- hsa-miR-3150a-3p
- hsa-miR-3175
- hsa-miR-3180
- hsa-miR-3180-3p
- hsa-miR-3196
- hsa-miR-3199
- hsa-miR-32-5p
- hsa-miR-3622a-5p
- hsa-miR-363-3p
- hsa-miR-367-3p
- hsa-miR-3960
- hsa-miR-4317
- hsa-miR-4325
- hsa-miR-4418
- hsa-miR-4423-3p
- hsa-miR-4434
- hsa-miR-4467
- hsa-miR-4508
- hsa-miR-4516
- hsa-miR-4523
- hsa-miR-4525
- hsa-miR-4706
- hsa-miR-4716-3p
- hsa-miR-4749-5p
- hsa-miR-4781-5p
- hsa-miR-5010-5p
- hsa-miR-509-3-5p
- hsa-miR-509-5p
- hsa-miR-5090
- hsa-miR-5197-3p
- hsa-miR-5582-5p
- hsa-miR-5703
- hsa-miR-616-3p
- hsa-miR-658
- hsa-miR-661
- hsa-miR-663a
- hsa-miR-6727-5p
- hsa-miR-6731-5p
- hsa-miR-6763-5p
- hsa-miR-6767-3p
- hsa-miR-6774-3p
- hsa-miR-6775-5p
- hsa-miR-6781-5p
- hsa-miR-6787-5p
- hsa-miR-6794-5p
- hsa-miR-6816-5p
- hsa-miR-6825-5p
- hsa-miR-6847-5p
- hsa-miR-7107-5p
- hsa-miR-744-5p
- hsa-miR-7703
- hsa-miR-8052
- hsa-miR-8072
- hsa-miR-8085
- hsa-miR-92a-3p
- hsa-miR-92b-3p
- hsa-miR-939-5p
